Organism: Homo sapiens
Source: DIANA-TarBase v9

Targets supported by Chimeric fragments (15):
- RFK (riboflavin kinase)
- IER5 (immediate early response 5)
- RIF1 (replication timing regulatory factor 1)
- AQR (aquarius intron-binding spliceosomal factor)
- TWF1 (twinfilin actin binding protein 1)
- CAP1 (cyclase associated actin cytoskeleton regulatory protein 1)
- CNOT6 (CCR4-NOT transcription complex subunit 6)
- STK4 (serine/threonine kinase 4)
- NDUFA7 (NADH:ubiquinone oxidoreductase subunit A7)
- HIVEP1 (HIVEP zinc finger 1)
- PTP4A1 (protein tyrosine phosphatase 4A1)
- MYCN (MYCN proto-oncogene, bHLH transcription factor)
- OSBPL8 (oxysterol binding protein like 8)
- RNF10 (ring finger protein 10)
- DEDD (death effector domain containing)

Targets supported by Chimeric fragments, PAR-CLIP (48):
RAB5IF, MMD, ADAM9, E2F3, ZNRF3, C2CD2, RAB11FIP1, UHMK1, SIRT1, KIF13A, MRPL42, BBS10, LDLR, SRRM2, CMPK1, HMGA2, POGK, IPO7, CLASP1, DST, PPP2R2A, KIF5B, PTAR1, ZMAT3, SNX5,
ELAVL1, CSNK1A1, TMEM68, BBX, LCOR, FAM169A, CDKN1A, PDIK1L, SCAF8, ZFTA, RAB12, SACS, TGIF1, MAPK1, INTS14, CALM2, WDR1, FAM50B, SEC23A, QSER1, SH3BP4, BLCAP, SAE1

Targets supported by PAR-CLIP (1272):
NCLN, CLDN7, CDC23, LDOC1, FBXO5, SLC4A8, VHL, YTHDF1, SDC1, CRISPLD1, BTRC, KDM5B, RUNX2, RNF139, JARID2, DMTF1, DCAF10, LRP2, EXOC2, MFN1, DIS3, CDKL5, AEBP2, TUBB, CSNK2A2,
NACC2, PCDH18, CTTN, ARHGAP32, MARCHF6, MOB1A, FAF2, CANX, TNRC6B, GPR158, RAB11A, CEP85L, OGFRL1, DCP1A, RAB1A, CPNE3, UEVLD, SSX2IP, UBAP1, TK2, TUSC3, BAZ2B, GNPDA2, PTPN4, TRIM22,
GTF3C4, HADHB, PSMB2, SLC71A1, RC3H2, CCNT2, FAF1, ATF6, LOC112694756, PANX1, SPOP, NAP1L1, TNFRSF8, KCNH8, AQP4, ZNF253, MORF4L1, PLK4, PDE4D, ZNF200, ZMPSTE24, HELZ, IGF1R, CDC37L1, DDX56,
LIPT1, TXNDC12, NDUFAF3, IL11, FDFT1, POLK, MTMR3, TUBB4B, MSI2, ARIH1, SESN2, PTPN13, SLC8A1, SEPTIN2, DNMT3B, TMEM138, RBPJ, DDX3X, FAM241A, AKIRIN1, BMPR1A, HS2ST1, TOLLIP, MAD2L1, PLAG1,
ERI2, VAMP2, MTF1, USP46, TECTA, TMEM167A, NKX2-5, PHAX, CNOT2, NMNAT3, ZNF717, STOX2, MT-ND3, RPL37A, FIGN, XPO1, EPHA4, IRF2, MED7, CD47, LRP5L, TMEM50B, PDCD2, LYPD6, PNPO,
PDE3B, HK2, NOL4L, DYNC1LI2, DRAM1, ATP6V1A, RASAL2, ZNF714, ERBIN, UBE3A, TIMM17A, LRRC57, TRIM71, GNAI1, EEIG2, OSBPL11, NFIB, CAPRIN2, RPRD2, LDLRAD3, NFAT5, MNAT1, DERL2, CRYBG3, PIK3R3,
LMNB1, ATP2A2, ZFP92, KMT2E, TMEM200C, WEE1, DDX5, ACTR1B, ARFGEF3, DIMT1, BECN1, PLXND1, SOX11, TOMM70, C5orf22, ANKRD50, GGNBP2, ASF1B, TMEM254, POLR2M, GCNT4, RGS17, PIGBOS1, TTC9, MANEA,
ANXA7, CLHC1, SLC67A2, ABCF2, DNAJB4, XYLT2, ATMIN, WSCD1, ARL6IP6, AFF4, MED12L, OXR1, BTG1, PPP6C, KBTBD6, TRIP12, KMT2A, TRUB1, VPS36, BROX, BCL7A, PKD2, NUCKS1, TMTC3, SBK1,
IRF1, LRRN1, KIF1A, LSM1, CAND1, BTBD10, NFE2L2, AGFG1, C18orf32, TMBIM6, SRPRB, SLC66A3, SLAIN2, SYDE2, C6orf163, FMR1, RLIM, G3BP1, TOR1AIP2, ATG2B, RAB11FIP5, MAST2, ATP6V1C1, GNAI3, FBXL7,
SLC4A1AP, KBTBD2, CDKN2AIP, NSL1, SPMIP1, RERE, CHML, MTPN, ARNT2, RFFL, ZBTB33, NETO1, KHSRP, IRX2, FNDC3A, CCDC6, TET2, CUX1, RANBP2, RPL27A, F3, SCAF4, GID8, PREX2, PPP4R3A,
ZNF626, SCRIB, KLHL15, MTCL2, TBC1D15, ENPP5, B3GALT5, SSR3, RNH1, MYLK, WIPF3, TM9SF3, HEG1, USP31, HSD17B7, ZNF385A, ZNF367, ZCCHC10, LRRC8D, CSNK2A1, TMOD2, SMAD1, ZBTB8A, KLC1, KCTD10,
POLG, FOXP4, TSG101, RBBP9, ZNF254, RBBP8, TAPT1, GDE1, CDK6, SHCBP1, NMD3, UNC5D, VPS13A, TRPM3, SULF2, SCAMP4, EZR, ARHGEF5, ENPP1, QDPR, LATS1, GPBP1L1, ERCC4, IMPA1, EIF1B,
HIVEP2, LTAP1, CLSTN1, MINK1, CCDC14, DDX17, LAPTM4A, CLTC, ZNF93, BCLAF1, SRSF2, RALGPS2, CBFB, BORCS7, GRIN2A, SRCAP, EVI5, DYNC1H1, ZIC5, CMKLR1, NAA15, UBQLN1, MBP, PCDHB2, LIMA1,
RIMS2, BTBD7, PPIP5K2, ZCCHC2, SBNO1, AP4S1, DNAH9, SUGT1, ING1, KBTBD8, PLA2R1, ITGB8, POU2F1, TCERG1, PBX3, PUM1, APPBP2, PANK3, FANCM, ST8SIA2, TRIB1, SHANK2, DEK, ZNF620, RAN,
RAB5C, WSB2, MOB4, CNOT12, CCNB1, SPATA7, EPHA7, KLHDC10, VPS13D, UBQLN2, ZER1, RARS1, PLOD2, UBE2Q2, ARF6, CLIC4, PIP4K2A, YY1, PPP1CB, CENPQ, TBC1D2B, TRAPPC14, BTBD1, NFATC3, TNFSF11,
SLC5A3, EMB, ERP44, TMEM14A, TRAPPC10, SOWAHC, SERP1, ADA2, PITPNA, TRIM59, APP, FGF13, IRAK1BP1, AGO1, GAN, FNBP1L, DZIP3, FZD5, NUP153, HAUS8, SRFBP1, MARCHF7, ANKRD17, GIPC2, GNS,
TMEM183A, CAB39, CMTM3, ZBTB10, CENPA, PPM1A, CEP97, RABGAP1, CACUL1, ANK2, SYT11, DPY19L1, PNN, PGBD4, FAT4, BTG3, KAT6A, CBX3, COG5, PAK2, CHURC1, PLD2, SGPL1, PGPEP1L, CHN1,
SP1, FAM168B, LRIG1, ZNF197, ENTPD4, BPTF, CHD8, RAPH1, STAG1, ATXN7L3, PNMA8A, MRPL35, TENT5A, TTC21B, ARHGEF12, HAX1, FAM199X, DAZAP2, CDC42BPA, NCOA3, HAS3, PBK, TRIM24, DDX6, NSD3,
SYDE1, PTPMT1, ZMYM2, MED14, TBCEL, ZNF681, FZD7, IPO5, IFNAR2, TEX2, LAMP2, CYLD, VEZT, TXLNA, ZNF518A, MCC, ZRANB1, TNFAIP1, PIGA, BTG2, AHR, BMPR2, NHSL1, ZSCAN9, FBXO33,
CAPZA1, VPS37B, WDR3, ZNF891, USP32, GRAMD1A, SYNRG, GADD45A, SOCS6, NOPCHAP1, TLE4, INO80D, TULP4, FBXW2, SERBP1, RHOBTB1, RRM2, PBRM1, UNC50, C1GALT1, SUCO, DARS2, REEP3, KPNA2, INIP,
TUT4, SLC35G1, FZD3, SLC12A2, ZNF772, MPHOSPH8, EIF2AK2, FEM1C, MTF2, ZNF441, TPBG, PCNX3, MARS1, ZBTB41, STAU1, STYX, STX6, UNK, USP16, ZFP91, TPM4, CABLES1, NUDT3, SCYL2, HYKK,
SFT2D2, RABEP1, FAM86C1P, G3BP2, GULP1, DCUN1D3, SLC41A1, FNDC3B, HUWE1, NHLRC2, ARHGEF40, KCNB1, SEMA7A, PAWR, TTL, RBBP6, NLRP10, PURB, DCAF17, STAC, ASB1, NUP58, TRPC5OS, ENTPD7, AP1S2,
AHCTF1, B4GALT6, SLC38A2, ANKRD52, UBR5, BLTP2, CAMSAP2, PIKFYVE, CDCA7, DHX33, MIDN, SOCS4, PCNA, TNS3, SMU1, TNRC6A, CHD9, SLC22A3, GDF11, CCDC32, CDKN2B, MBNL3, FZD6, C6orf120, RBM4,
ARSJ, ZNF260, ELK3, HNRNPD, PKN2, CD46, MFN2, HOOK1, RSBN1L, TCEAL1, SLC24A2, HSPA4L, LGI3, MSANTD2, JKAMP, DDI2, ZZEF1, SMIM14, SHLD2, YTHDF3, FNIP2, ASAP1, SMYD2, RORA, RTL10,
ABCE1, ZNF286B, RTN3, MOB1B, FAT3, AMD1, EFR3A, PGAP1, CCSAP, FZD4, PPP1R9A, PHF3, EP300, FAM3C, TET3, YIPF4, AKAP5, NUP88, PIK3C3, SYNE2, GPR137C, FGF2, CSE1L, WIPF2, ZNF695,
LIN52, RASSF2, RAB9A, NHSL2, ANKRD10, AASDHPPT, ICMT, POMP, SMC5, GOLGA7, ARMH3, DEGS1, PPP1R15B, IGF2BP1, DIPK1A, PHLPP2, CIB2, DBT, AKAP11, ABHD5, WAPL, RBM27, CDS1, MAP4K3, ZFYVE26,
MRPL43, GRB14, MT-ND4L, SNX9, LDAF1, HEATR5A, UTP25, KLHL42, CREB5, FN1, CDV3, MFAP3L, KCNG3, WDR47, DPP9, SAMTOR, TIGAR, MIB1, CENPH, ZBTB5, NHSL3, ATXN3, KLLN, URB1, PELI2,
GPR63, SLAIN1, ELF1, TAB3, RUFY2, CLCC1, PER1, WFS1, UNKL, NSD1, RUNX1T1, PPP1R12B, CCND2, ZNF609, WAC, MAML2, ZNF480, TSPAN17, TUSC2, EIF5B, ZBTB7A, PROSER1, MTERF1, UBL3, C9orf85,
TNFRSF10B, MTLN, ITPR3, ZNF670, NSD2, RBBP7, LEFTY2, ZNF106, PPP6R3, ZNF217, POC1B-GALNT4, ZFP30, SGMS1, CAAP1, SMARCA4, EIF5, TMEM209, LGR4, TMPRSS11E, MLEC, SMARCA2, KLF3, ASPM, NEK9, PFKP,
HSPA13, SIPA1L1, MDM4, RIOK3, INPP5E, TSPAN6, ST3GAL1, CDK10, AJUBA, ADNP, IBA57, PABPC4L, NUP205, STXBP3, C8orf34, TMEM64, PLCB1, ZNF606, SOS1, SYNCRIP, MATN3, TOB1, DPYSL2, LARP4, KCNN2,
PTPRJ, RXRA, AVL9, CNOT1, TTN, SLC30A7, TFB2M, TMEM33, MACIR, ZKSCAN1, TOM1L1, N4BP2, CENPE, QRSL1, AFF1, IGF2BP2, POLRMT, NCOR1, DNAJC10, KANSL1, ATP13A3, SH2D4A, ZBTB11, DUSP2, XRN1,
NFYA, VLDLR, SLC25A36, ZBTB20, BSCL2, HP1BP3, GLO1, CEP43, MACC1, CUL3, TSTD2, ARL1, PDZD8, RDX, FARP1, PTBP2, CREB1, ZHX3, CRIM1, HECTD2, EPC2, SRSF1, SUSD6, RTF1, IER3,
WDR20, BRWD1, ASF1A, GNPTG, VAPB, PPP1R21, MT-ND4, LCLAT1, FOXJ3, YOD1, SKP2, TMX3, ZNF770, CENPF, SDHAF2, TRIR, EDNRB, ZNF264, FEZ2, ATP11B, NPAT, ZNF236, E2F7, GPR180, ZNF282,
DCP2, AEN, FGD4, TCP1, BAX, CCN6, DCAF16, CEBPZOS, PIGM, ALDH1L2, MEX3D, GUCD1, TUBD1, WDR82, RRM2B, CROT, TBC1D20, DCUN1D4, MGAT2, HBP1, DIAPH1, UCHL5, RSBN1, EIF4G2, OTX1,
CHRAC1, ZNF800, TRIM36, PCNX1, RNF180, SLC12A7, ATAD2, TTK, AKAP9, ZC3HAV1, SYNPO2, SOD2, PHACTR4, SLC2A3, HIF1AN, TPR, CNTNAP2, RDH11, MSH2, SPATS2L, PPM1B, ZNF850, ABL2, QKI, TACC1,
BNIP2, EXOC8, SETD4, HPRT1, KPNA5, PLEC, IRF2BP2, RAP1A, LATS2, C2orf69, VTA1, PHF20L1, LEFTY1, PTPRK, PMEPA1, ZSCAN31, BCL11A, LOC128125822, CETN3, PPP3R1, LIF, BCL2L11, ZNF317, MIER3, HNRNPA0,
KDM2A, ASH1L, RNF150, MCUR1, DPP8, CCT5, EYA3, SPTLC2, POMGNT2, MKNK2, NELL2, TMEM170B, CD164, CEP55, DDHD1, API5, ELOVL6, PCDH1, TRIM55, KDM6A, ZHX1, ITPRID2, PSMD14, PAFAH1B2, HNRNPUL1,
ZNF711, VAMP3, ZC3H14, LRBA, ANKRD28, SON, NEDD4L, RETREG3, REV3L, ZBTB37, TOB2, FITM2, ZNF510, FOXJ2, ZNF275, ANKRD29, MYNN, SF3A1, RAB22A, ETNK1, KLHL7, MPC1, ZMYM4, TNPO1, CECR2,
MARK1, SLC4A7, MT-CO1, CEP350, COBL, TCF7L1, ADGRL2, NKTR, TMED8, ELK4, USP6NL, CDK19, HELLS, PTCH1, PCYOX1, PPM1L, PRC1, ATE1, TPCN2, RHOC, ERBB3, IL17RD, ZFC3H1, SHISA9, RAB11FIP2,
DICER1, RAB8B, KIFBP, MED28, CSGALNACT2, TRIP10, TNPO3, ITFG1, ATP2C1, SC5D, RND3, AR, PPP4R1, ZC3H12C, CXCL6, ARL10, DTWD2, STK38L, UBC, C18orf54, PLA2G12A, CCNT1, GINM1, ZNF462, CUX2,
NAP1L2, ZKSCAN2, PSMD2, LIFR, RASEF, ELAVL2, GLCE, COPS2, CDC14A, TSC22D2, LHFPL2, GOLGA1, RAPGEF6, CHD2, NR1D2, SETD2, SUZ12, RASGRF2, TBC1D30, TMCC1, MYH14, BKGD, U2SURP, STXBP5, FYCO1,
ZNF532, SAR1B, NETO2, USP9X, SATB1, KCNMB4, PCDHGB6, KCMF1, TRMT44, MYT1L, CNIH4, TIMCC, TENM2, PRPF8, GALNT3, ALG10B, CD2AP, LMTK2, CNIH1, BNIP3, SALL4, ANKRD16, BRI3BP, NR2C2, TOR1AIP1,
MACF1, NCK1, FBXL4, SUV39H2, USP34, ARID4B, PJA2, HAUS5, PFN2, IKBIP, PANK1, GNG12, PHTF2, HNRNPM, CCNG2, RCAN3, MATR3, CSDE1, SYNE1, HS3ST5, KIAA0825, TTC39B, GGPS1, HNRNPA2B1, FRMD4A,
PRKAR1A, ELL, GRB2, PLS3, ZNF250, SIRT5, TEAD1, NHLH2, STARD7, ZNFX1, CGGBP1, ARID1B, HMBOX1, E2F5, TMEM25, MED17, RPGRIP1L, NFIA, XIRP2, DYRK2, EFCAB14, CASP8AP2, CXorf38, TGFBR1, FBXO45,
MSL1, RBM12B, ARL13B, PTPRZ1, YIPF3, LDB2, GAB1, FAT1, EPC1, RRAGD, SMC2, MICA, ZDBF2, DAPK1, WWTR1, UBN2, ESCO2, RIT1, SAMD12, NSUN7, PRDM4, NCOA7, THOC2, MFAP5, IFT38,
LRATD1, DCTPP1, AP1G1, PCNX2, ARMC8, DOK2, PSEN1, PCDHAC1, MYO3A, SCN1A, CNOT9, MEMO1, PHF12, TMEM168, POLQ, PSD3, ATF7, SOS2, DCAF1, DHCR7, SURF4, SNX18, SLC18B1, HSPA4, MYLIP,
APC, ESF1, B3GNT5, AMFR, GUCY1A2, GRB10, SKIL, MRPL22, LRATD2, MTMR4, ZNF644, TLCD4, DTD2, SH3PXD2A, SPRED1, FCHO2, KIF14, FRS2, GNE, SPTBN1, ANP32E, CLOCK, XPO6, TARS1, PARP1,
ZNF148, TOM1L2, PALS1, GXYLT1, EPS8, RB1, ZNF502, TRAK2, COX10, DSE, VEZF1, PLIN2, COMMD6, BAZ1A, CPPED1, KLHL26, RFX7, TCAIM, TFCP2, IGSF10, CNOT7, METTL3, NIN, HOOK3, PRICKLE1,
PCBP2, TAOK1, GINS1, PTK2, DNAJC18, ZNF354C, RELL1, POLR3G, RNASEL, RPL37, VPS35, SLC2A4RG, SGTB, EMSY, ZNF451, GMFB, WWC3, NUFIP2, RANBP6, AKAP10, TGFBR2, TET1, PRDM15, MDM2, FOXK2,
ACSL4, PRR14L, ZNF827, WDFY2, TAF1B, REEP5, ST7L, PRDM10, DNM3, SIKE1, PTEN, CRK, PNISR, PTPN21, DYNLL2, RAD1, VKORC1, PDK3, RASL11B, PKMYT1, MOSPD2, ADAMTS5, MAP7, FANCC, CTSZ,
CTNNB1, MBNL1, SLC7A11, SLC39A6, GATAD2B, TFAP4, RAD54L, ARF4, DAP3, ZNF180, LUZP2, RAB5B, PPP4R2, USF3, THUMPD1, STAG2, CTDSPL2, MRPS22, PLEKHA3, REST, NIBAN1, FBN1

microRNA: hsa-miR-302e
